Organism: Homo sapiens
Source: ChEA3, ARCHS4 co-expression library
Content: the 300 genes whose expression follows the factor's most closely across public RNA-seq samples

Co-expressed genes (300):
CIC MIDN EPN1 PRR12 KMT2D FBRS SLC12A9 KMT2B FMNL1 FBRSL1 TNRC18 MED25 MGRN1 C5AR2 TRIM41 ZNF865 ARRB2 ANKRD13D RNF44 CSNK1D JUND CCDC88B MLLT6 LENG8 POLR2J3
RASGRP4 AKNA MOB3A GIGYF1 SBNO2 SH3BP2 MAP2K7 SCAMP4 PITPNM1 KDM6B ST3GAL2 MBD6 NCOR2 MLXIP ORAI2 NBEAL2 PPP1R9B LILRA2 MEFV ATP6V0C ATG16L2 PLEKHM1P1 PACS1 SETD1B MEF2D
GRK2 PCSK7 RIN3 ULK1 FOXK1 MARK2 IQSEC1 ARHGAP27 TNK2 SPIRE2 FAM157A RARA MYO1F ZSWIM8 GMIP PLEKHM1 ZMIZ2 MAPK8IP3 CREBBP NLRP1 SRCAP TSLIG3C GSK3A MARK4 ZNF276
RERE TBC1D10B NFAM1 SRRM2 CCDC57 MAP3K11 SF1 RAN BICRA PRKD2 TLE3 WDTC1 LRCH4 NLRP12 ARHGEF1 ATG2A FLYWCH1 DENND3 PSD4 REXO1 PRDX3 KDM4B SYMPK WAS DOT1L
ARID1A ABCA7 STK10 MAP7D1 PPP1R12C NCKAP5L TRIM56 CFP SMARCA4 WASH6P MYADM CRTC2 ATP5MGP3 ADGRE5 CAMTA2 PSMA2 ATN1 C5AR1 PTPN23 WDR90 ARAP1 DNM2 ARHGAP9 TTLL3 LILRA5
EFHD2 PPM1F PRDX1 MAP3K12 PSMA4 PPP1R18 RAB43 ZNF467 UBALD1 HIGD1A SF3A2 SGSM2 ZDHHC18 SPI1 C2CD2L TGFB1 FAM193B ATP5PB CSNK1G2 GNAI2 MLLT1 IL17RA TBC1D17 RFX1 SIRPB2
LY6G5B CYTH4 YPEL3 SAP25 STAT6 LILRA6 TMEM259 PROSER3 LRRC25 CLASRP LIMK1 CHD3 PLPPR2 PDIA6 FCHO1 TSC2 KIF21B HDAC10 CHFR ANKRD11 PLCB2 AP5B1 JMJD7-PLA2G4B SAMD4B MYO9B
SFI1 SYNGAP1 FFAR2 PSMB1 ICOSLG ABTB1 ILF2 ZBTB7B FGR SCAND2P CBFA2T2 METTL2B TRIM73 SKI ITGAX SIPA1 CAPN15 TYK2 ERF ANKLE2 FPR1 SLC24A4 ZNF385A EHBP1L1 ARHGAP45
XRCC5 SBF1 DENND4B OSTC TUBGCP6 PPP6R1 SLC35E3 LTBR SH2B1 CCT6A OPA3 LILRB3 MAU2 PBX2 TMED2 ATP5F1B CEACAM3 PRDX6 CA5A PSMB5 BCL9L GLT1D1 METTL21A ADGRG3 TEPSIN
ADAM8 PKD1P1 CACTIN CCT8 SIGLEC14 C2CD3 ZBTB8B PER1 VPS9D1 KLF2 PRAM1 HSPD1 BTBD2 NADK GAK SLC43A2 FAAP20 CXCR2 CXCR1 KDM2A MMP25 MMADHC ZNF646 PTAFR ARHGAP4
XPO6 CCT3 ZNF785 MAN2C1 PEX26 ABHD17A FAM131A FRAT1 CSF3R CORO7 NTNG2 PSMA3 EME2 UBALD2 SLC25A5 KLF16 GPSM3 NUMBL ETFA MBOAT7 ALOX5 NPIPA1 EP300 ZNF556 RAI1
HRH2 DGKZ PTP4A1P5 GAB2 VDAC2 GRK6 CCT7 GLO1 ADGRE2 MROH1 TLCD2 SH3BP1 MICAL1 NAIP DOK3 VASP FOSL2 RELT SRP9 SETD1A ZYX PLXNA3 CCT4 PIP5K1C MZF1

Transcription factor: MNT (MAX network transcriptional repressor)
